# HNRNPA1 K562

Organism: Homo sapiens
Source: ENCODE eCLIP, as collected in the RBP Gene Set Collection v1.0
Content: genes whose RNA carries reproducible eCLIP peaks of the protein in the named cell line

Bound RNAs (175):
AARS1, ABHD17A, ABHD5, ACSL3, ACSM3, AGO1, AKIRIN2, ANAPC5, ANKRD10, ANKRD11, ANKRD12, ARHGEF2, ARID4B, ARL15, ATP6V1G2-DDX39B, B3GALT1-AS1, BMP2K, BRD4, C22orf39, CARS1, CCNY, CDC42SE1, CDC45, CDH8, CDK1,
CENPC, CIRBP, CPED1, CTBP2, CTNND1, DDX17, DDX39B, DGCR8, DKC1, DNM2, DSCR4, DYNC2I1, DYRK1A, ECPAS, EIF3E, EIF4G2, EPB41, EPIC1, ESYT2, FANCL, FBXO42, G3BP1, GART, GATA2-AS1, GNB1L,
GOLGA4, GOSR2, GPCPD1, GTPBP2, GUSBP1, H2AC6, H2BC11, HBE1, HBG2, HIRA, HMGCS1, HP1BP3, HSPA5, IDI1, IGFL2-AS1, IMMP2L, IP6K2, KCNJ6, KCNQ1OT1, KMT2E, KMT5C, LENG8, LINC02476, LONP1, LUC7L3,
MALAT1, MAPK1, MARCHF6, MBNL1, MEIOB, MIR17HG, MLEC, MRPS6, MSMO1, MTCH1, MTHFD1L, MYO9B, NARF, NDUFB2, NDUFV2, NEAT1, NELFCD, NIT1, NOL3, NUP214, OGT, OR51B5, PDE3B, PDK1, PICALM,
PNN, PPARD, PPP1R12C, PPP2R2D, PPP2R5C, PRKCB, PRRC2A, PSMB1, PSMD11, PSME3IP1, PTP4A1, PTTG1IP, PUM1, RAB11FIP1, RBM33, RBM39, RBM6, RHEB, RINT1, RN7SKP76, RPS3, RTL10, RTN4, RUNX1, SAMSN1,
SARS1, SEC13, SERF2, SERINC3, SF3B1, SF3B3, SFMBT2, SFPQ, SLC20A1, SLC5A3, SLC7A11, SMC4, SMYD3, SREBF1, SRPK2, SRSF4, ST8SIA6, STK38, STX16, STX16-NPEPL1, TAF15, TBL1XR1, TCERG1, TFRC, THUMPD3-AS1,
TMEM165, TMEM39A, TMEM59, TMOD1, TPTEP1, TRA2A, TRIM25, UBAC1, UBE2D3, UBE3C, UBR4, UBXN7, UFD1, VAPA, VCL, WAC, WASL, WDR1, XPO1, ZCCHC7, ZEB2, ZNF207, ZNF326, ZNF432, ZNF841
